Gene set: positive regulation of interleukin-12 production
Species: Homo sapiens
Database: Harmonizome dataset GO Biological Process Annotations
Description: Any process that activates or increases the frequency, rate, or extent of interleukin-12 production. (Gene Ontology, GO_0032735)
Link: http://amigo.geneontology.org/amigo/term/GO:0032735
Set type: biological process
Association: gene-biological process associations from curated gene annotations
Measurement: association by literature curation

Genes (30):
- CCL19 (C-C motif chemokine ligand 19)
- CCR7 (C-C motif chemokine receptor 7)
- CD36 (CD36 molecule (CD36 blood group))
- CD40 (CD40 molecule)
- CD40LG (CD40 ligand)
- HLA-G (major histocompatibility complex, class I, G)
- HSPD1 (heat shock protein family D (Hsp60) member 1)
- IDO1 (indoleamine 2,3-dioxygenase 1)
- IFNG (interferon gamma)
- IL12B (interleukin 12B)
- IL23A (interleukin 23 subunit alpha)
- IL23R (interleukin 23 receptor)
- IRF1 (interferon regulatory factor 1)
- IRF5 (interferon regulatory factor 5)
- IRF8 (interferon regulatory factor 8)
- ISL1 (ISL LIM homeobox 1)
- LTB (lymphotoxin beta)
- NOD2 (nucleotide binding oligomerization domain containing 2)
- PLCB1 (phospholipase C beta 1)
- REL (REL proto-oncogene, NF-kB subunit)
- RELA (RELA proto-oncogene, NF-kB subunit)
- RIPK2 (receptor interacting serine/threonine kinase 2)
- TIRAP (TIR domain containing adaptor protein)
- TLR2 (toll like receptor 2)
- TLR3 (toll like receptor 3)
- TLR4 (toll like receptor 4)
- TLR9 (toll like receptor 9)
- TNFSF4 (TNF superfamily member 4)
- TNFSF9 (TNF superfamily member 9)
- TRAF6 (TNF receptor associated factor 6)
